Gene set: GOBP_REGULATION_OF_SYSTEMIC_ARTERIAL_BLOOD_PRESSURE_BY_NOREPINEPHRINE_EPINEPHRINE
Species: Mus musculus
Database: MSigDB 2026.2.Mm, GO biological process
Description: regulation of systemic arterial blood pressure by norepinephrine-epinephrine
Exact source: GO:0001993

Members (9):
Adrb1 Tpm1 Rrad Adra1a Adra1d Adrb2 Adra1b Adrb3 Drd5
